negative regulation of protein K48-linked deubiquitination
Macaca mulatta, Gene Ontology annotations

Any process that stops, prevents or reduces the frequency, rate or extent of protein K48-linked deubiquitination.

Identifier: GO:1903094
Synonyms: down regulation of protein K48-linked deubiquitination; down-regulation of protein K48-linked deubiquitination; downregulation of protein K48-linked deubiquitination
Parent terms: is a negative regulation of protein deubiquitination; is a regulation of protein K48-linked deubiquitination
Regulates: negatively regulates protein K48-linked deubiquitination
Aspect: biological process
Evidence codes: IBA biological aspect of ancestor; IEA electronic annotation

Genes annotated directly (2):
- UBXN1 (UBX domain protein 1): involved in, IBA; IEA
- PARK7 (Parkinsonism associated deglycase): involved in, IEA
